Organism: Danio rerio
Source: ZFIN single-gene phenotypes, by affected structure or process
Aspect: biological process

Genes whose perturbation gives this phenotype (9):
- pdlim7 (PDZ and LIM domain 7): (disrupted) WT + MO4-pdlim7 ZDB-PUB-091120-30; (disrupted) WT + MO3-pdlim7 ZDB-PUB-091120-30
- hand2 (heart and neural crest derivatives expressed 2): (disrupted) hand2<c99/c99> ZDB-PUB-000622-1
- wnt2ba (wingless-type MMTV integration site family, member 2Ba): (disrupted) WT + MO2-wnt2ba ZDB-PUB-030115-4; (arrested) WT + MO2-wnt2ba ZDB-PUB-030115-4
- smoc1 (SPARC related modular calcium binding 1): (disrupted) smoc1<ug104/ug104> (AB) ZDB-PUB-200403-177
- akt2 (AKT serine/threonine kinase 2): (process quality) akt2<ihb505/ihb505> ZDB-PUB-170131-5; (process quality) akt2<ihb504/ihb504> ZDB-PUB-170131-5
- camk2b2 (calcium/calmodulin dependent protein kinase II beta 2): (process quality) WT + MO2-camk2b2 ZDB-PUB-090407-19
- rnf2 (ring finger protein 2): (disrupted) WT + MO1-rnf2 ZDB-PUB-120529-34; (disrupted) rnf2<ibl30/ibl30> ZDB-PUB-120529-34; (disrupted) rnf2<ibl31/ibl31> ZDB-PUB-120529-34; 1 more
- osr2 (odd-skipped related transciption factor 2): (disrupted) WT + MO3-osr2 + MO4-osr2 ZDB-PUB-130825-7
- tbx5b (T-box transcription factor 5b): (disrupted) WT + MO1-tbx5b ZDB-PUB-130312-12

Further genes annotated to more specific terms (10):
crbn, bbs7, aldh1a2, rerea, cul4a, bbs1, mir27a, med14, fibinb, pi4kaa

Phenotype: pectoral fin morphogenesis
The process in which the anatomical structures of the pectoral fin are generated and organized. Pectoral fins are bilaterally paired fins mounted laterally and located behind the gill covers of fish. These fins are used for lateral mobility and propulsion.
Identifier: GO:0035138
Parent terms: is a fin morphogenesis; part of pectoral fin development
Child terms with annotated genes: embryonic pectoral fin morphogenesis (10)
